# Pulmonary alveolar proteinosis acquired

Organism: Homo sapiens
Source: Enrichr library Rare Diseases AutoRIF Gene Lists
Set type: genes associated with a disease
Resource: https://amp.pharm.mssm.edu/geneshot/

Genes (23):
- MIP (major intrinsic protein of lens fiber)
- ABR (ABR activator of RhoGEF and GTPase)
- HP (haptoglobin)
- SFTPB (surfactant protein B)
- CD36 (CD36 molecule (CD36 blood group))
- CSF3R (colony stimulating factor 3 receptor)
- SFTPC (surfactant protein C)
- MSN (moesin)
- BCR (BCR activator of RhoGEF and GTPase)
- TERT (telomerase reverse transcriptase)
- ABCG1 (ATP binding cassette subfamily G member 1)
- MUC1 (mucin 1, cell surface associated)
- CD4 (CD4 molecule)
- NTM (neurotrimin)
- EDA (ectodysplasin A)
- SLC7A7 (solute carrier family 7 member 7)
- KL (klotho)
- CEACAM5 (CEA cell adhesion molecule 5)
- IL17C (interleukin 17C)
- ABCA3 (ATP binding cassette subfamily A member 3)
- SRI (sorcin)
- CD34 (CD34 molecule)
- CCL3 (C-C motif chemokine ligand 3)
